Structure: PDC
Species: Caenorhabditis elegans
Database: WormBase anatomy annotations
Description: Neuron class of one male-specific interneuron, cell body in preanal ganglion.
Identifier: WBbt:0004384
Parent terms: is a interneuron; is a preanal ganglion neuron; is a male-specific

Genes expressed here (5):
- cho-1 (High-affinity choline transporter 1): WBPaper00049020
- mab-5 (Homeobox protein mab-5): WBPaper00001798
- ntc-1 (Nematocin): WBPaper00041684
- pdf-1 (Pigment dispersing factor homolog pdf-1): WBPaper00041718
- unc-17 (Vesicular acetylcholine transporter unc-17): WBPaper00049020
